Organism: Homo sapiens
Source: miEAA, NPInter mature

microRNAs (37):
- hsa-miR-1249-3p
- hsa-miR-134-5p
- hsa-miR-144-3p
- hsa-miR-151a-3p
- hsa-miR-15b-5p
- hsa-miR-16-1-3p
- hsa-miR-195-3p
- hsa-miR-204-3p
- hsa-miR-20b-3p
- hsa-miR-211-3p
- hsa-miR-219a-5p
- hsa-miR-25-3p
- hsa-miR-28-3p
- hsa-miR-296-3p
- hsa-miR-3118
- hsa-miR-323a-3p
- hsa-miR-329-3p
- hsa-miR-34a-3p
- hsa-miR-34c-5p
- hsa-miR-362-5p
- hsa-miR-363-5p
- hsa-miR-367-3p
- hsa-miR-369-3p
- hsa-miR-375-3p
- hsa-miR-377-3p
- hsa-miR-379-3p
- hsa-miR-409-5p
- hsa-miR-424-5p
- hsa-miR-431-5p
- hsa-miR-4644
- hsa-miR-497-3p
- hsa-miR-503-3p
- hsa-miR-526b-3p
- hsa-miR-670-5p
- hsa-miR-877-3p
- hsa-miR-92a-1-5p
- hsa-miR-92b-3p

microRNA set: RP11-115D19.1
